Nephronophthisis 1
Homo sapiens, Enrichr library Rare Diseases AutoRIF ARCHS4 Predictions

Set type: genes associated with a disease
Resource: https://amp.pharm.mssm.edu/geneshot/

Genes (200):
ABCA9, AC026348.1, ACOT11, ADAMTSL3, ADGB, AGBL2, AGO3, AL023806.1, ALMS1, ANKLE2, ANKMY1, AQP2, ARHGAP11B, ARHGEF12, ARIH1, ASB3, ASTN2, ATP9B, ATXN3, B4GALNT2, BLOC1S6, C15orf40, CCDC122, CCDC125, CCDC169,
CCDC187, CCDC30, CCDC40, CCDC57, CDH16, CEP350, CFAP221, CFAP43, CFAP44, CFAP54, CFAP69, CFAP70, CFLAR, CLCNKA, CLIP1, CLMN, CLN5, CSPG4P12, CYB5R5, DCDC1, DDHD1, DGKH, DNAAF1, DNAH11, DNAH12,
DNAH2, DNAH3, DNAH6, DNAH7, DNAH9, DNAJC10, DNAL1, DNHD1, DNM1P51, DPY19L2P2, EFCAB12, EFCAB6, EFHC1, ENOSF1, EP300, EP400, EPB41L4A, EPPIN, ERVW-1, FAM228B, FAM241A, FBXO15, FER, FHAD1, FRK,
FSIP2, FTO, GABPB2, GIGYF2, GOLGA2P5, GOLGB1, GSTO2, GTF2IP20, HECTD4, HELB, HNRNPA1P54, HOOK3, HTN1, HYDIN, IFT172, INTS3, INTU, IQCE, KANSL1L, KCNJ1, KIAA1328, KIAA2012, KMT2A, KMT2C, KYNU,
LPP, LRRC37A3, LRRC37A4P, LRRC74B, MACF1, MARCHF10, MAVS, MBD5, MEIOC, METTL21A, MGA, MIPOL1, MMS22L, MORC4, MORN3, MPV17L, MTRFR, MYLK3, MYORG, NEDD4, NEK10, NF1, NFAT5, NIPBL, NKTR,
NOPCHAP1, NPIPB4, NR2C2, NSD2, NWD1, ODF2L, PCM1, PEAK1, PEX26, PHIP, POGZ, POLE, POLR2J3, PPIAL4G, RASEF, REV3L, RGS22, RP11-10O17.1, RP11-124L9.2, RPAP2, RPS6KA5, RREB1, SBF2, SCAND2P, SCLY,
SFI1, SFT2D2, SHISA9, SLC12A1, SLC34A1, SLC35A3, SLC35E3, SMAD2, SMG1, SPATA18, SPATA31G1, SPATA6L, SRCAP, SRGAP1, STARD9, STK33, SULT1B1, SYNE2, SZT2, TBC1D8, TCTN1, TCTN2, TEX9, THADA, TIGD1,
TMEM212, TMEM45A, TOGARAM2, TRIM56, TRIP12, UBN2, VPS13B, VPS13D, VWA3B, WDFY3, WDPCP, WDR90, WNK1, WTIP, XRCC2, YLPM1, ZBBX, ZC3H11D, ZFYVE26, ZNF264, ZNF37A, ZNF445, ZNF471, ZNF621, ZSCAN30
